# nuclear pore complex assembly

Organism: Drosophila melanogaster
Source: Gene Ontology annotations
Aspect: biological process
Evidence codes: IMP mutant phenotype; ISS sequence or structural similarity

The aggregation, arrangement and bonding together of a set of components to form a nuclear pore complex.

Genes annotated directly (4):
- emb (embargoed): involved in, IMP PMID:31626769
- Ndc1 (Nuclear division cycle 1): involved in, ISS PMID:16779818
- Nup358 (Nucleoporin 358kD): involved in, IMP PMID:31626769
- Ran (Ran): involved in, IMP PMID:31626769

Identifier: GO:0051292
Synonyms: NPC assembly; nuclear pore assembly; nuclear pore biogenesis; nuclear pore biosynthesis; nuclear pore complex biogenesis; nuclear pore complex biosynthesis
Parent terms: is a nuclear pore organization; is a pore complex assembly
